Set: NON-WORD READING
Species: Homo sapiens
Database: Enrichr library GWAS Catalog 2025
Set type: genes mapped to variants associated with a trait
Resource: https://www.ebi.ac.uk/gwas

Genes (9):
SLIT3 RAB11FIP5 ARSB VWA5B1 SUMF1 ADCYAP1R1 SFXN5 PCCB SORL1
